Disease: autosomal dominant distal hereditary motor neuronopathy 8
Species: Danio rerio
Database: Alliance of Genome Resources disease annotations
Description: An autosomal dominant distal hereditary motor neuronopathy that is characterized by congenital, non-progressive, predominantly distal, lower limb muscle weakness and atrophy with variable severity that has material basis in heterozygous mutation in the TRPV4 gene on 12q24.11.
Identifier: DOID:0111215
Synonyms: autosomal dominant benign distal spinal muscular atrophy; autosomal dominant congenital benign spinal muscular atrophy; congenital benign spinal muscular atrophy with contractures; congenital nonprogressive distal spinal muscular atrophy; congenital nonprogressive spinal muscular atrophy; DHMN8
Parent terms: is a autosomal dominant distal hereditary motor neuronopathy
Evidence codes: IEA electronic annotation

Associated genes (1):
- trpv4 (transient receptor potential cation channel, subfamily V, member 4): implicated via orthology, IEA based on TRPV4 (Hsa)
